# tissue development

Organism: Xenopus laevis
Source: Gene Ontology annotations
Aspect: biological process
Evidence codes: IEA electronic annotation; ISS sequence or structural similarity

The process whose specific outcome is the progression of a tissue over time, from its formation to the mature structure.

Genes annotated directly (1):
- ptf1a.L (pancreas associated transcription factor 1a L homeolog): acts upstream of or within, ISS

Genes annotated directly: acts upstream of or within, IEA (28):
- bmpr2.S (bone morphogenetic protein receptor type II S homeolog)
- col12a1.L (collagen, type XII, alpha 1 L homeolog)
- gsc.L (goosecoid homeobox L homeolog)
- gsc.S (goosecoid homeobox S homeolog)
- insm1.L (insulinoma associated 1 L homeolog)
- insm1.S (insulinoma associated 1 S homeolog)
- klhl12.L (kelch like family member 12 L homeolog)
- klhl12.S (kelch like family member 12 S homeolog)
- lamc1.L (laminin subunit gamma 1 L homeolog)
- lamc1.S (laminin subunit gamma 1 S homeolog)
- lmo4.2.L (LIM domain only 4, gene 2 L homeolog)
- lmo4.2.S (LIM domain only 4, gene 2 S homeolog)
- lmo4.L (LIM domain only 4, gene 1 L homeolog)
- lmo4.S (LIM domain only 4, gene 1 S homeolog)
- lrp5.L (LDL receptor related protein 5 L homeolog)
- lrp6.L (LDL receptor related protein 6 L homeolog)
- nodal2.L (nodal homolog 2 L homeolog)
- shh.L (sonic hedgehog L homeolog)
- shh.S (sonic hedgehog S homeolog)
- smo.L (smoothened, frizzled class receptor L homeolog)
- smo.S (smoothened, frizzled class receptor S homeolog)
- tgfb2.L (transforming growth factor beta 2 L homeolog)
- tgfb2.S (transforming growth factor beta 2 S homeolog)
- tie1.L (tyrosine kinase with immunoglobulin like and EGF like domains 1 L homeolog)
- wnt7a.S (wingless-type MMTV integration site family member 7A S homeolog)
- wnt7b.L (Wnt family member 7B L homeolog)
- wnt7b.S (Wnt family member 7B S homeolog)
- wnt7c.L (wingless-type MMTV integration site family, member 7c L homeolog)

Further genes annotated to more specific terms (278):
nrg1.L, irx3.L, foxa2.S, pou5f3.2.L, zfp36l2.L, foxa1.S, bix1.S, wnt8a.L, gdnf.L, wdpcp.L, foxc1.L, smurf1.L, sall1.S, tdrd7.L, wtip.S, foxi3.2.S, foxd4l1.S, bix1.2.S, bmp7.L, invs.L, tbx20.L, zic1.L, snorc.S, sall4.L, pax6.L,
mak.L, irx1.L, rab7a.L, cxcl12.L, phactr4.S, sox8.L, olfm1.S, kbtbd8.S, ddrgk1.L, wbp11.L, ccdc78.S, pthlh.L, vegt.L, zic3.L, fzd3.L, zic5.S, pwwp2a.S, hey1.S, fat4.L, erbb4.L, bmp7.S, tle4.S, grem1.L, acta2.S, bmp4.L,
c2h2orf49.L, smarca5.S, prmt1.S, wnt3a.S, pwwp2b.S, foxc2.L, mustn1.L, tcap.S, setdb2.S, tcf21.L, cxcr4.L, dhrs3.L, ventx1.2.S, kmt2d.L, irx2.L, wt1.S, aplnr.L, clk1.L, nog.S, sox9.S, ctdspl.S, foxc2.S, foxa1.L, adam11.L, foxf1.L,
hes4.S, elp3.L, mecom.S, wnt1.L, id3.L, sox10.S, adprhl1.L, kdf1.S, pax3.S, rhoc.L, nlk.2.S, p2ry4.L, sdc4.S, zic2.S, pax7.S, foxa2.L, slc44a4.L, lhx1.L, gdf3.S, phactr4.L, wnt6.S, tcf3.L, fat4.S, rilpl1.L, ccno.S,
btf3.S, pnhd.L, atg4b.L, btbd7.S, gja1.L, foxa4.L, foxd3.L, znf750.L, wnt4.L, twist1.S, sox8.S, kbtbd8.L, adprhl1.S, jag1.S, pwwp2b.L, klhl40.S, sox17a.L, fgf9.S, fgf2.L, nodal1.L, ybx1.L, stat3.2.L, gata6.L, fzd7.S, wnt11.S,
edar.L, smurf1.S, ube2d4.L, limd1.L, intu.S, sulf1.L, map3k7.L, fzd7.L, nodal6.L, zic4.L, six1.L, dvl2.L, gipc1.L, foxh1.L, otx2.S, vangl2.L, edar.S, nphp3.L, pdx1.S, flrt3.S, bmp4.S, meis1.S, smad2.L, nog.L, nog4.S,
vsig1.L, ercc2.L, jag1.L, amer2.S, sulf2.S, fgf8.L, tfap2b.L, fkbp1a.L, tes.L, pax6.S, sdc4.L, pef1.L, supt6h.L, hes4.L, ventx1.S, pax3.L, cep152.L, kdf1.L, fxr1.S, pthlh.S, sox17b.S, ripply2.2.S, fgf1.L, snai2.L, MGC75582.L,
foxd1.L, sox10.L, hoxb3.S, nog4.L, cxcr4.S, foxa4.S, nog2.S, id3.S, irx1.S, celsr2.L, has2.S, pdx1.L, sox17a.S, vangl2.S, sox7.L, rhoa.2.S, prmt1.L, bix1.L, eomes.L, aplnr.S, mturn.S, e2f4.S, pax8.L, zic2.L, zic4.S,
nodal1.S, zic5.L, stat3.L, actc1.L, fxr1.L, sia1.L, foxd3.S, foxi1.L, prox1.L, sulf2.L, zic1.S, foxb1.S, creb3l2.L, fbxl15.L, lrp2.L, plk4.L, sulf1.S, ccno.L, actn1.S, foxn4.S, sall1.L, fzd8.L, fbxl17.L, lmx1b.S, mcrs1.L,
snai2.S, actn1.L, tcap.L, prickle1.S, pak3.L, hspg2.L, foxf1.S, btbd7.L, nckap1.L, nodal5.2.L, dchs1.S, smurf2.S, nodal5.L, hic1.L, nr6a1.S, sobp.L, pou5f3.3.L, septin7.L, pcdh7.L, prickle1.L, gpr4l.L, pqbp1.L, pax7.L, pdzk1ip1.S, acta1.L,
mespb.L, loxl2.L, klhl40.L, dll3.L, hes7.L, bix1.3.S, dand5.S, rilpl2.L, ctnnb1.L, ripply2.S, lgr4.S, nog2.L, rfx2.S, tshz1.L, rhoa.L, foxj1.L, dsp.L, bix1.3.L, sfrp5.L, gata4.S, mcidas.S, sox9.L, wnt11b.L, pbx1.S, ventx1.L,
wnt5a.L, foxi3.2.L, snai1.S

Identifier: GO:0009888
Synonyms: histogenesis
Parent terms: is a anatomical structure development
Child terms with annotated genes: ectoderm development (10); endoderm development (13); mesoderm development (47); epidermis development (13); biomineral tissue development (5); tissue morphogenesis (110); lateral line development (1); epithelium development (127); mesenchyme development (82); muscle tissue development (18); connective tissue development (18)
